regulation of sulfate assimilation
Arabidopsis thaliana, Gene Ontology annotations

Any process that modulates the frequency, rate or extent of sulfate assimilation.

Identifier: GO:1900058
Synonyms: regulation of sulphate assimilation
Parent terms: is a regulation of sulfur metabolic process
Regulates: regulates sulfate assimilation
Aspect: biological process
Evidence codes: IMP mutant phenotype

Genes annotated directly (1):
- UPM1 (urophorphyrin methylase 1): involved in, IMP PMID:29472934
